GO Biological Process 2018
Organism: Caenorhabditis elegans
Source: WormEnrichr
Each entry lists genes annotated to a Gene Ontology biological process.

blmp-1, swan-1, pdr-1, abl-1, srgp-1 (negative regulation of cell migration (GO:0030336))
egl-13, aff-1, lin-39, ceh-16, C26D10.7, eff-1, acn-1, unc-71 (plasma membrane fusion (GO:0045026))
ftn-1, iscu-1, aco-1, abtm-1, frh-1 (cellular iron ion homeostasis (GO:0006879))
lin-15A, rbr-2, let-711, tmem-135, nhr-28, gld-1, K11H12.9 (mdt-15)
acr-3, acr-12, acr-2, unc-38, unc-63 (calcium ion import across plasma membrane (GO:0098703))
eat-2, unc-104, sam-4, zmp-2, act-5 (positive regulation of eating behavior (GO:1904000))
lron-14, pdfr-1, acy-4, fshr-1, acy-3 (cAMP-mediated signaling (GO:0019933))
ric-8, kin-2, let-754, let-607, gsa-1, acy-3, pde-1 (negative regulation of protein kinase C signaling (GO:0090038))
ric-8, kin-2, let-754, let-607, gsa-1, acy-3, pde-1 (regulation of establishment of cell polarity (GO:2000114))
fog-2, kin-1, pam-1, oma-2, acy-4, oma-1, gsa-1, fem-3 (positive regulation of oocyte maturation (GO:1900195))
gap-1, add-1, gap-3, gap-2, magi-1 (long-term memory (GO:0007616))
add-2, add-1, eps-8, cap-1, gsnl-1, cap-2, twf-2 (barbed-end actin filament capping (GO:0051016))
aex-1, exp-1, pbo-4, pbo-5, aex-5, aex-2, aex-3 (positive regulation of intestinal lipid absorption (GO:1904731))
ric-7, unc-31, pkc-1, aex-6, rbf-1 (dense core granule exocytosis (GO:1990504))
bli-4, unc-31, osm-6, daf-2, tom-1, age-1, ins-6 (cellular response to salt (GO:1902075))
cyk-4, spd-1, cdc-14, air-2, bir-1, cls-2, zen-4 (mitotic spindle midzone assembly (GO:0051256))
let-413, vab-19, unc-97, jac-1, ajm-1 (cell-cell junction organization (GO:0045216))
ced-13, msh-2, cep-1, akt-1, uri-1, rad-51 (intrinsic apoptotic signaling pathway in response to DNA damage by p53 class mediator (GO:0042771))
mdt-10, phf-10, nhr-8, nhr-6 (nhr-23)
aos-1, gei-17, uba-2, smo-1, ubc-9, zhp-3 (protein sumoylation (GO:0016925))
apc-17, zyg-11, gfi-3, apc-11, such-1, cul-2, apc-1, emb-30 (anaphase-promoting complex-dependent catabolic process (GO:0031145))
elt-2, mom-4, wrm-1, lit-1, apr-1 (endoderm development (GO:0007492))
frk-1, hmp-2, mom-4, wrm-1, lit-1, mom-2, apr-1 (Wnt signaling pathway involved in digestive tract morphogenesis (GO:0044333))
aqp-7, aqp-6, aqp-4, aqp-3, aqp-2 (water transport (GO:0006833))
hipr-1, Y18D10A.22, sel-5, tag-138, cnt-2, rme-6, arf-1 (regulation of receptor-mediated endocytosis (GO:0048259))
pat-3, ark-1, sft-4, sli-1, dpy-22, tln-1, pat-2 (negative regulation of epidermal growth factor receptor signaling pathway (GO:0042059))
arx-4, arx-5, arx-6, wsp-1, arx-1, arx-2, arx-7 (epithelial cell migration (GO:0010631))
arx-3, arx-4, C46H11.3, arx-5, arx-1, arx-2, arx-7 (Arp2/3 complex-mediated actin nucleation (GO:0034314))
hel-1 (tmem-135)
atx-2, cul-1, skr-2, lin-23, skr-1, sel-10 (negative regulation of centrosome duplication (GO:0010826))
atx-2, zyg-1, gcy-18, tbg-1, gcy-8, sel-12, gcy-23 (detection of temperature stimulus (GO:0016048))
npp-1, szy-20, atx-2, zyg-1, spd-5 (positive regulation of mitotic cell cycle, embryonic (GO:0045977))
dhc-1, atx-2, pam-1, lis-1, math-33, tbg-1, klp-7 (maintenance of centrosome location (GO:0051661))
syp-1, syp-2, atx-2, cdc-25.1, cdc-25.2, cdc-25.3, cdc-25.4, gld-2 (positive regulation of meiosis I (GO:0060903))
pab-1, szy-20, atx-2, zyg-1, tbg-1, klp-7 (regulation of mitotic cytokinetic process (GO:1903436))
szy-20, atx-2, zyg-1, air-1, cye-1, cdk-2 (regulation of protein localization to centrosome (GO:1904779))
pab-1, atx-2, gld-1, fem-1, fem-3 (regulation of germ cell proliferation (GO:1905936))
eat-2, gar-3, cca-1, flp-9, avr-15, eat-6 (action potential (GO:0001508))
daf-16, pink-1, bar-1, F44E2.6, gsr-1, trx-4, F10D7.3, prdx-6 (cellular response to oxidative stress (GO:0034599))
nphp-4, bas-1, sek-1, cat-2, nphp-1 (turning behavior involved in mating (GO:0034607))
